Organism: Homo sapiens
Source: Enrichr library BioPlex 2017
Set type: proteins that physically interact with the named protein or belong to its complex
Resource: http://bioplex.hms.harvard.edu/

Genes (91):
LRRC8A, MT-ATP8, ATP5PB, HACD2, CKAP4, PEX16, USP22, ORC5, GNPAT, ATP7A, FAM241A, NDUFB1, ECSIT, ARV1, NAT14, SLC7A2, POMK, MACO1, EDA, UQCC1, ZDHHC17, LETMD1, SLC25A17, RDH14, NDUFA12,
ELOVL2, B4GALT7, MFSD8, HSDL1, PEX13, ACAD9, SPPL3, PTPN2, PLD6, VMA21, VEZT, SLC39A1, CERS5, TLCD4, LPAR1, ADGRL3, STAT3, ATP5F1B, ZDHHC21, SLC35F5, RMND1, UBE2Q1, CERS6, HMOX2, ZFPL1,
MSMO1, REEP5, ABCB9, PTPN1, TMEM120B, NDUFAF1, LMBR1, SLC67A1, NDC1, RTL8C, DGAT1, CERS2, GOLGA5, GLMN, ZDHHC13, RAB2A, ATP2B3, NDUFB5, ATP9A, SLC35F2, TMPPE, TMEM68, NCAPG, FITM2, ST7,
ZDHHC6, AGPAT4, SLC19A2, YIPF3, VMA22, HELLS, GPHRA, TSPAN15, LPCAT3, TMEM63A, SC5D, SCCPDH, TCAF2, TMEM160, SNX14, ATP2B4

Gene list: C3AR1
